microRNA set: thiamine triphosphate phosphatase activity (GO:0050333)
Species: Homo sapiens
Database: miEAA, GO Annotations indirect mature

microRNAs (1):
hsa-miR-218-5p
